# extrinsic component of postsynaptic density membrane

Organism: Mus musculus
Source: Gene Ontology annotations
Aspect: cellular component
Evidence codes: IDA direct assay; IEA electronic annotation; IEP expression pattern; IMP mutant phenotype; ISO sequence orthology

The component of the postsynaptic density membrane consisting of gene products and protein complexes that are loosely bound to one of its surfaces, but not integrated into the hydrophobic region.

Genes annotated directly (4):
- Cnksr2 (connector enhancer of kinase suppressor of Ras 2): is active in, ISO; IEA
- Fgf22 (fibroblast growth factor 22): is active in, IDA (part of glutamatergic synapse; part of hippocampal formation) PMID:27627962; IMP (part of glutamatergic synapse; part of hippocampal formation) PMID:27627962
- Olfm1 (olfactomedin 1): is active in, IDA (part of glutamatergic synapse; part of hippocampal formation) PMID:30067977
- Olfm2 (olfactomedin 2): is active in, IDA (part of glutamatergic synapse; part of cerebral cortex) PMID:25218043; IDA (part of glutamatergic synapse; part of retina) PMID:25218043; IEP (part of glutamatergic synapse; part of cerebral cortex) PMID:25218043; IEP (part of glutamatergic synapse; part of retina) PMID:25218043

Genes annotated directly: is active in, ISO (7):
Tiam1, Dgkb, Scrib, Akap9, Dgki, Rnf10, Pde10a

Identifier: GO:0099147
Parent terms: is a extrinsic component of postsynaptic specialization membrane; part of postsynaptic density membrane
